transcription antitermination
Saccharomyces cerevisiae S288C, Gene Ontology annotations

A positive regulation of gene expression mechanism that allows RNA polymerase to continue transcription beyond a termination site, thus allowing expression of downstream genes under specific conditions.

Identifier: GO:0031564
Synonyms: transcriptional readthrough
Parent terms: is a positive regulation of gene expression; is a negative regulation of termination of DNA-templated transcription
Aspect: biological process
Evidence codes: IDA direct assay; IGI genetic interaction; IMP mutant phenotype

Genes annotated directly (3):
- SPT6 (chromatin-remodeling histone chaperone SPT6): involved in, IGI with DST1 PMID:15531585; IMP PMID:15531585
- SSU72 (RNA polymerase II subunit A C-terminal domain phosphatase): involved in, IMP PMID:12453421
- DST1 (transcription elongation factor DST1): involved in, IDA PMID:8636112; IDA PMID:9037112; IDA PMID:9169440
